Disease: Noonan syndrome 7
Species: Homo sapiens
Database: GenCC gene-disease validity submissions
Identifier: MONDO:0013379

Genes (1):
- BRAF (B-Raf proto-oncogene, serine/threonine kinase): moderate (autosomal dominant, Ambry Genetics); strong (autosomal dominant, Genomics England PanelApp) PMID:19206169 PMID:21396583; strong (autosomal dominant, Labcorp Genetics (formerly Invitae)) PMID:19206169; definitive (autosomal dominant, G2P) PMID:19206169; 1 more
